# SP140 (SP140 nuclear body protein)

Organism: Homo sapiens
Source: ChEA3 tissue library, muscle
Content: genes co-expressed with the factor in samples of this tissue

Co-expressed genes (300):
GPR65, FCGR1A, CD48, ZNF267, MGAM2, HCAR2, LILRA6, CEP164P1, RP11-353N4.5, SASH3, CD99P1, ABCB1, C3orf86P, TMEM238L, SEPTIN14P19, IL2RA, LILRA1, PKD1L3, FAM91A3P, LILRA3, CHRNB2, RP11-17M15.2, REP15, UGT1A6, PGA4,
NBPF5P, ZFP92, SRD5A2, HCAR3, ACSM4, LILRA4, LILRA5, GJA9, CDX1, AC068279.3, AC093642.5, TRPV6, RRN3P2, SUGT1P3, RP11-574K11.31, CALHM6, CYP4F11, CTD-2547E10.6, RP11-55J15.2, RP11-407P15.1, ANTXRL, HCG27, RP11-368J21.3, IGKJ1, ANTXRLP1,
C3orf85, RP11-605P22.1, RNF186, LGALS9, AC005779.2, CR848007.2, CHST4, PPP1R2B, XXBAC-BPG181B23.6, ANKRD20A17P, RP11-403I13.4, RP11-262H14.11, RNY4P13, ANKRD20A1, LINC00431, ANKRD62P1, PDXDC1, CTC-295J13.3, CYP4F2, LMAN1L, ATXN3L, RP11-295P9.13, RP11-69H7.2, AC005176.2, GIMD1,
TMEM247, IGHE, RP11-433C9.3, RP11-848G14.2, SIGLEC22P, TMED6, CEACAM20, REG3A, PPP1R2P1, UOX, GS1-600G8.4, XX-FW81066F1.2, RNASE2, SMIM2, CPLX3, GRAMD4P2, PSPC1P1, RP11-343C2.7, CCDC196, OR7E101P, RP4-614O4.11, RP11-1223D19.2, AC004381.8, PDZK1P1, AC025263.3,
RP11-343C2.9, FAM25BP, RP5-937E21.8, NME2P1, UBE2Q2P6, IFITM4P, RP11-697N18.3, GLUD1P6, MUC22, C11orf97, MRPL35P3, OR4A40P, UBXN8, VMA12, RP11-508N22.9, AC016582.2, PFN1P3, RPL23AP87, RP11-236F9.2, SAA2-SAA4, RP11-686G8.1, AC090958.5, RP11-15B24.3, CTD-2285G11.1, RP11-741G21.1,
GJB4, GLUD1P2, RP11-77K12.5, RP11-213G2.1, TCL1B, MS4A15, RP11-844P9.2, IMPA1P1, RP11-495P10.10, SIGLEC6, RNASE7, PARP4P3, TM4SF19, CYP4A26P, TPTEP1, CTC-479C5.6, RP11-73B2.6, RP3-465N24.5, PPP1R2P2, RAB44, RP11-369J21.13, TDH, OOSP1, FAM187B2P, BP-2171C21.2,
TRIM26BP, ESRRAP2, RP11-322N21.2, CTD-2313N18.7, RP11-586K12.13, RP11-1221G12.2, CLEC20A, SPTLC1P1, OR6E1P, PRSS51, RP11-1223D19.1, RP11-475I24.9, ENPP7P3, RP11-166N6.3, DEFB109B, LYPD8, RP11-382B18.5, RP11-192N10.2, HSD3B1, YTHDF3, RP11-131M6.1, FAM25A, AC007389.1, HSFY2, TRGV4,
CTD-2666L21.1, OR5H5P, RP11-204M4.2, RP11-81A22.5, SMURF2P1, SIGLEC11, PRSS2, CYP2G2P, RP11-440I14.4, SFTA2, FDPSP7, MT1X, MIPEPP3, ERVK3-1, DEFB109D, AC144568.4, HLA-DRB6, RP11-402G3.5, LINC00674, CSPG4P5, RNF2P1, DEFB131A, WHR1B, OR5BT1P, ENPP7P4,
PGBD4P3, RP11-84A14.6, AL365273.1, AC003958.1, KRT41P, RP11-403P17.5, AC129778.2, RP11-119D9.4, RP11-141C7.5, OR4N2, SNX18P2, PPP1R2P6, RP11-15B24.5, RP11-23J9.7, ACMSD, CYP2G1P, KRTAP5-2, SPDYE18, CCL27, SIGLEC14, UBE2Q2P16, HCG22, MOXD2P, RP11-403I13.9, RAB40AL,
RPS21P4, HMGN2P20, RP11-303G3.6, H3P4, RP11-505K9.4, OR6M3P, RP11-474N8.9, GPAA1P2, XXBAC-BPG32J3.20, ACKR5, TRGV3, VPS11, OR5BK1P, HAPSTR1, NR2E3, RP11-322E11.6, RP11-294C11.9, SAA1, ATE1OSP, IGKJ2, TEX21P, SULT1A3, ALPP, AC007272.3, CFAP99,
MALRD1, ULK4P2, HMGN2P27, PFN1P4, GS1-259H13.13, ZP3RP, ZBTB45P1, GOLGA8M, RP11-763B22.3, SERHL2, RP13-644M16.4, TRGV2, PPP1R2, TP53TG3D, OAZ3, SNX18P26, RP11-885B4.2, GUCY2C, MICE, RP11-96L14.7, RP11-106M3.2, RP11-145E5.5, IDSP1, ZBTB32, RP11-50E11.2,
RP11-381O7.3, PIK3R6, MKRN3, CCDC175, AC092835.2, AC010547.9, RP11-294C11.11, RP4-777O23.3, CC2D2B, AC009120.3, RP11-529I21.2, RP11-113K21.3, AC018804.6, RP11-248C1.3, NKAPP1, SCAMP1, DPPA2P4, HNRNPCP2, GPR79P, AC090774.2, TMEM61, STPG4, RP5-1173I20.1, AGAP13P, KRT18P12
